Organism: Drosophila melanogaster
Source: FlyEnrichr library GO Biological Process GeneRIF
Set type: genes linked to the term through PubMed papers that mention both

Genes (19):
Lgr3, Mad, Dscam1, rk, 2mit, htl, InR, Pvr, cher, Pak, EcR, GluRIIA, Neto, Stim, Lgr4, Girdin, sqh, Itpr, Orai

Set: receptor clustering (GO:0043113)
